microRNA set: Highly expressed in Synovial cell
Species: Mus musculus
Database: miEAA, Cellular miRNAome Highly expressed mature

microRNAs (11):
- mmu-let-7c-5p
- mmu-let-7f-5p
- mmu-miR-100-5p
- mmu-miR-10b-5p
- mmu-miR-125b-5p
- mmu-miR-143-3p
- mmu-miR-199a-3p
- mmu-miR-21a-5p
- mmu-miR-22-3p
- mmu-miR-26a-5p
- mmu-miR-27a-3p
